Organism: Homo sapiens
Source: ChEA3, ENCODE ChIP-seq library
Content: genes bound by the factor in one ENCODE ChIP-seq experiment

Putative targets (555):
MUC5B, ECH1, MCEE, COQ7, DSCAM-AS1, JKAMP, YEATS4, TAF6L, GCH1, MRPL11, CNOT2, B4GALT4, GPR107, VEZF1, CSTB, PPP1R12B, MDC1, BCCIP, FRA10AC1, SLC25A36, LNP1, NAPEPLD, WTAP, MCF2L, TFF3,
ARNT, RAB3D, RBM7, MIR365A, DUS1L, LATS1, LPIN1, MOCS1, TECPR1, GFER, URB1, NR2F2, USP16, TRAF4, CLDN4, SHC1, GCC2, IVNS1ABP, LANCL1, CTCF, ANKRD28, DCTPP1, SIRT1, FAM3C, BABAM2,
ECI1, DNM1, LYPD1, CLIC3, PAN2, CTSD, GIN1, SHPRH, REXO4, RIN1, IQCK, MOB2, DENND4B, MIR324, CCN5, NSUN5, SGK3, SSH3, SEMA3C, MRPS28, IDI1, MRPL24, SLC50A1, PPM1H, FCHO2,
NACA4P, BAZ1B, AHCY, GPATCH8, NFATC4, SLC25A4, EPAS1, CD63, ZKSCAN5, LPIN3, PCGF3, ASB7, RPRD1B, SKA1, GRK2, HNMT, PYM1, LRRC49, LRRC61, CAPS2, NEAT1, GGA1, BPIFB1, PTPRE, COX5A,
IL4R, UNC13D, PRELID3B, IBTK, GLS, APOBEC3H, MOGAT3, TOMM40, MPV17L2, VTN, CD164, ZBTB7A, RANBP1, CCDC146, CTF1, RGP1, CD55, CAPN8, CASP9, ZMAT1, WFIKKN1, TBP, WDR7, RNF135, CDKN2D,
ARL6IP6, HSPE1, ACOX1, SRI, CCNP, ZNF438, PRR15L, HSPB1, FOSL2, AGXT, ZNRF1, USP48, LINC00479, RHOF, ATP5F1E, PLD1, IK, SMARCA5, UROS, MED8, P2RY2, NDUFA2, TOMM70, HES1, NFE2L2,
EEF1B2, HSPE1-MOB4, ENTPD8, SKIL, TAGLN2, DNAJC27-AS1, WDR11, THAP10, PCNA, HPS4, CCDC148, RNF139, NR2C1, PIP5K1A, ZGPAT, STRADB, NR2C2, EXOSC4, SETX, AFG1L, ZSWIM3, RHOBTB2, PERP, MGST2, TARS1,
SELENOI, S100A14, CRACR2B, SEMA4G, SULT2B1, HEYL, MIR4328, RARG, PRXL2A, SETD4, RPH3AL, CSRP1, NDUFS6, RASEF, PTP4A2, GUSBP11, ADPRH, KAZALD1, CDK11B, SGMS2, SLC9A8, MIR3175, SYTL5, STS, MPHOSPH10,
TNRC6A, IFRD1, CCDC59, SGTA, ESYT3, PLK2, TEN1-CDK3, RAD52, EBAG9, SLC25A13, YIF1B, TYSND1, OTUD7B, MYL12B, SNORA17B, LSS, MCF2L-AS1, ALDH3A2, ATL2, UBR4, DAPK2, ZNF141, MYLK3, NHSL1, OLMALINC,
HUS1, MIR149, IL13RA1, CASKIN2, HEATR5A, CASD1, ZNF433, OVOL1, SEMA4B, LYSMD4, SP2, ARFRP1, TACSTD2, IST1, MIR4708, GNG5, HEBP2, AXDND1, MYLIP, LINC00313, ABHD2, KLC1, KREMEN1, MACC1, MRPS30,
SIRT4, SEPTIN12, TRMT2A, DUSP23, RASAL1, TTI1, MYL12A, ATP5MC3, ZNF44, ECSIT, LINS1, DLGAP1-AS1, PAK4, MIR4505, GAS5, GPRC5C, MBL2, PRIM1, FOXA1, CDC26, OVOL2, DNAJC27, KRT18, FER1L4, EIF2A,
PRDM10-DT, CCDC71, GAB1, GOLT1A, TDRD5, RANBP17, ZHX2, NOL7, ABCA12, SYT8, SLC11A2, TRAK2, FBXL17, GPRC5A, LRP10, CYB5R4, NIPAL2, TRIOBP, KBTBD2, VRK2, ADGRF4, KCTD3, CREB3, CAND1, ARMC2,
NUCB2, FOXK1, GABPB1-IT1, DDB2, NDUFS1, FBXL18, GOLGA2, UBE3D, SLC33A2, RFESD, SFXN4, ESR1, MGAT1, NAA50, SULF2, TBC1D8B, CEBPB, LY6E-DT, SDCBP2, LMBRD1, FBXO36, DTNB, CYP4V2, UPF3A, CNOT9,
TMED10, CTNS, CCND1, ORAI3, GOT1, SNORD114-1, MLYCD, ZNF718, SYT12, MACROD1, PRSS27, GBA2, DNAJC16, POLD3, ADGRE5, CPPED1, TRIM45, SLC45A4, TEN1, SMPD1, SHISA9, ZC3HAV1, TBX6, RAB26, RDH16,
NFXL1, TIPARP, N4BP2, PUS1, LYSMD1, PDSS2, PARD6B, BCL3, RILP, FBXO43, SCMH1, MSANTD4, EPS8, MRPL4, NDUFB9, BSG, WBP4, SERP1, SRRD, KRT19, CLUH, ZNF281, UBE2D1, SLC35D1, SRCAP,
KLHL5, DDIT3, BLTP3B, SIVA1, TBC1D22A, BSDC1, CAMTA2, ESRP2, NKAPP1, PARL, KRT80, ALDH7A1, THEM4, ELOVL6, ZNF263, SCNM1, ATG4D, DOP1A, DYNLT4, UPP1, ADGRG1, MCM3AP-AS1, DEDD, NUP62CL, DNAH14,
ZNF212, NRAD1, CKS1B, CTNNA1, SPIN1, CHAF1A, FXR1, EPN3, PTGR2, GDF15, SLC46A2, MIR4530, PRPF4, SLIRP, STN1, SLC20A1, WWP1, CDS2, PIGO, ANKRD1, ALKBH1, SHPK, PKP4, SLC19A2, SACK1H,
ACOT8, MTHFR, DHCR24, ABCB7, SUCLG1, KRTAP3-1, UAP1, CA2, ACP3, F7, ELF3, SH2B1, H2BC10, MDM2, ZNF595, RBKS, MTUS1, LRRC26, MRPL23-AS1, CRKL, NQO1, SERPINB1, ARIH2, SERPINB9P1, RPS8,
NAALADL2, RNF121, DOK7, CLUL1, CIB1, SLX9, GLG1, PPP1R15B, OSGIN2, MPHOSPH8, IL11RA, TMPRSS4, GMNN, MICOS10, AIFM2, SENP1, PMPCB, CIB3, RPSA2, AKAP1, U2SURP, FOXJ3, PARP2, SZT2, KLK13,
TRIM56, PAM16, ZBTB37, PRSS22, MAP1LC3B2, CRTC2, SMARCD2, BCL7B, SLC25A45, MIR3655, STK11, CCN2, DNAAF5, PFKM, MTFR1L, INTS4, RPPH1, IRF2BPL, MBTPS1, DOP1B, IER3, MTIF2, CCDC6, ZNF764, GUSB,
MYZAP, DLG4, SIRT5, HSPA5, ZC2HC1C, TMPRSS11F, TAF2, UGDH, PRR7, ESRP1, MRPL36, CDK11A, NEK2, MYORG, KLHL20, ANXA9, CITED2, GDPD3, DDX5, HSPD1, ABHD17B, SPTSSB, SACK1A, GCOM1, DMRT2,
LARP1, TNS1, TATDN1, ARPC1B, FOXO3, CHPT1, DYNC1I1, LY6E, TPCN1, PATZ1, PKP2, ETFA, AMOTL2, DKK1, PREB, TIMMDC1, LINC00482, NUDT19, HS6ST2, SWI5, AZI2, FAM110C, SDHAF1, RAB17, TASOR2,
KMT5A, TMOD3, PSMD7, PNISR, TYW5

Experiment (factor, cell type, genome): NR2F2 MCF7 HG19
